Disease: nuclear type mitochondrial complex I deficiency 21
Species: Mus musculus
Database: Alliance of Genome Resources disease annotations
Description: A nuclear type mitochondrial complex I deficiency that has material basis in homozygous or compound heterozygous mutation in the NUBPL gene on chromosome 14q12.
Identifier: DOID:0112088
Synonyms: MC1DN21; NUBPL-RELATED CONDITION
Parent terms: is a autosomal recessive disease; is a nuclear type mitochondrial complex I deficiency
Evidence codes: IEA electronic annotation

Associated genes (1):
- Nubpl (nucleotide binding protein-like): implicated via orthology, IEA based on NUBPL (Hsa)
